# X chromosome

Organism: Homo sapiens
Source: Harmonizome dataset GO Cellular Component Annotations 2025
Set type: cellular component
Association: gene-cellular component associations from curated gene annotations
Measurement: association by literature curation

The sex chromosome present in both sexes of species in which the male is the heterogametic sex. Two copies of the X chromosome are present in each somatic cell of females and one copy is present in males. (Gene Ontology, GO_0000805)

Genes (7):
H2AZ1, LRIF1, SMCHD1, PCGF3, MACROH2A1, PCGF5, MACROH2A2

Link: http://amigo.geneontology.org/amigo/term/GO:0000805
